GATA2 (GATA binding protein 2)
Homo sapiens, ChEA3 tissue library, pancreas

Content: genes co-expressed with the factor in samples of this tissue

Co-expressed genes (300):
STIL MYBL1 KIF4A TRIP13 BUB1 CDCA8 TYMS PARPBP KIF14 MELK CGAS P2RX5 DNA2 ERCC6L ADORA2B MCOLN2 KIF2C NDC80 KNL1 BIRC5 HASPIN RRM2 RUMY1 CIP2A CENPA
RUMY4 HJURP CDCA7 PSRC1 RUVBL1 HOXB7 AURKA LIN9 BUB1B ARHGAP11A DEPDC1 CENPI UTP14A CDC20 HENMT1 LYAR KIF23 ORC1 RGS20 CENPH CEP55 GINS1 CABYR PCOLCE2 PIMREG
NCAPH SGO2 CCNB1 CCNE1 DLX4 DBF4 ZNF367 OIP5 WT1 SPDL1 DDIAS PRIM2 DKC1 ECT2 DUXAP8 KIF11 KNSTRN RNF182 CKAP2 RFLNB PRAME PRC1 CHEK2 DTL POLR3G
PRMT3 CDCA5 SMC4 SHCBP1 GMPS RFC4 RPA1 NCAPG2 RUMY2 TTK EIF3B ATF5 NCAPG NOLC1 USP39 SLC35F2 ATIC EXO1 SGO1 TPX2 NEK2 CENPO CHEK1 NEIL3 FBXO5
UCK2 RACGAP1 NOC3L DLGAP5 CTPS1 BUB3 FANCB KIF15 KIF18A ALX4 SPAG5 INTS13 RAD54B RP11-496I2.5 TAF4B NUSAP1 AUNIP BLM MSH2 NDC1 FIGNL1 MT1A MTFR2 ZWILCH DLX2
POLE2 DNAJC9 POLQ SH2D5 CBX3 RNASEH2A MRPL37 FAM216A TWNK C9orf40 CDC25C SMS DHFR RAD54L RAD18 AURKB MCM6 CEP57L1 PLK4 DLX1 ENTR1 BRCA2 RAD51 PAK2 ANLN
DSCC1 PDCD2L MCM2 RP11-564D11.3 TRAIP KIF20A CKAP2L POLR1E DHX33 NUDT1 C5orf34 MRTO4 NUP155 EZH2 SKA3 HSF2BP RPF2 MRPS12 MCM10 ATP8B3 CCNA2 MRGBP BRIP1 ANP32E MGME1
CENPN RHEBL1 ZNF215 SPC24 TOPBP1 VIM SNX18P7 KIF20B UBE2S BZW2 RP11-55J15.2 ACOT7 C1orf216 MT1L FAM81A ADAM11 ZWINT SKA1 CIT MCM8 E2F2 VEGFC CENPL GJC1 DNMT1
WDR75 HELLS OSBPL1A GRHPR SYN2 NSUN2 NFATC1 NF2 ZIC5 KIF22 AIMP2 EMD ELMOD1 NUP107 PRIM1 ALYREF SLF1 HERC4 NEMP1 UHRF1 FASTKD4 PPIA CCNB2 PAXIP1 RDM1
NUF2 EME1 BCL2L12 LRFN1 POLE3 CCT6A SUPV3L1 TMPO RFC2 NRIP3 KIF24 PMS2P10 SRM UBE2C B4GALNT1 PLK1 CDK1 CCT5 NOB1 EPOP PGAM5 ZNHIT6 CDCA7L HOXC13 PTTG1
GAS2L3 CSTF2 PAF1 SLC25A43 TSR1 FAM53A FBXO27 WDR76 MND1 ODF2 GEN1 ASPM SLC35G1 CH17-264B6.4 CDC25B CDC7 DSN1 TIMM50 NUP43 CDC25A GBX2 FAM86JP EIF3K ZMYM1 JPT1
NOP58 DEPDC7 NCAPD3 LAS1L PFN4 DPH2 CIMAP1D PSMC4 NPM1 ARHGAP19 HMX2 PABIR2 MEMO1 EBNA1BP2 DCLRE1B ANXA2R SMIM45 MYBBP1A SLC25A15 GPSM2 UTP18 C1QL4 NOP56 NUDT19 RUVBL2
